Gene list: PBMC-L3-Platelet
Species: Homo sapiens
Database: Enrichr library Azimuth 2023
Set type: marker genes of a cell type
Resource: https://azimuth.hubmapconsortium.org/

Genes (9):
- PRKAR2B (protein kinase cAMP-dependent type II regulatory subunit beta)
- H2AC6 (H2A clustered histone 6)
- TUBB1 (tubulin beta 1 class VI)
- NRGN (neurogranin)
- F13A1 (coagulation factor XIII A chain)
- PF4 (platelet factor 4)
- CAVIN2 (caveolae associated protein 2)
- CLU (clusterin)
- PPBP (pro-platelet basic protein)
